Set: Abdominal aortic aneurysm
Species: Homo sapiens
Database: Enrichr library Rare Diseases GeneRIF Gene Lists
Set type: genes associated with a disease
Resource: https://www.ncbi.nlm.nih.gov/gene/about-generif

Genes (195):
CYP19A1, VCAN, CLU, KLF4, PCSK9, MAPK1, PPARG, VWF, COL3A1, IL17A, FABP1, CCL22, PON1, CCR2, THBS1, FCN3, ADAM10, LDLR, RETN, PLA2G10, CRHR2, RELA, MMP9, MAPK14, AMH,
CPB2, TNFRSF11B, HGF, MCAM, TGM2, LTC4S, IL23A, APOH, RHOA, HSPG2, UCN2, NOTCH1, PTGS1, PLAT, CTSL, CYP27A1, S1PR2, SOST, IL10, KLKB1, MIR205, DPP4, IGFBP1, SIRT1, TGFBR1,
PTGER4, HEY2, AIM2, NLRP1, PTK2, IGF1, ALOX5AP, CALCA, SLC30A8, AGER, AKT2, TLR4, LEP, ABCA1, ANGPT2, CASP1, NLRP3, MIR21, CST3, TIMP2, IL1RN, KLK1, MIR191, VEGFA, HPGD,
SMAD3, TF, ANGPTL2, HAMP, CCN2, MIR181B1, TGFBR2, AGT, CA1, LCN2, MMP2, PRDX1, EGR1, IL6, TNC, DAB2IP, ACE, TSPYL2, PLAUR, MIR155, IGES, TGFB3, HBB, MIR26A1, MIR455,
IL12A, MIR1281, MMP3, CTSS, CXCR4, CXCL12, SPP1, LGALS3, CIDEA, IL1A, PLA2G7, AQP1, PPIA, LRP1, TNFSF12, FCGR2B, CIRBP, SHH, CD44, CD14, RIPK3, ETS1, TDRD10, MET, RETNLB,
F13A1, HMGB1, CHRNA4, PTGS2, MAPK3, PLA2G2A, S1PR3, SERPINE1, IL6R, MIR1260A, AAA1, STAT1, CRP, ADRB2, FBLN5, CARD8, CD4, TICAM1, FBN1, HP, TP53, SELENOP, IL13, TNFAIP6, NPPB,
MYH11, IL2RA, MIR516A2, MIR15A, MIR516A1, JAK2, FGA, MDK, THBD, MMP8, CD59, MIR195, MIR504, PRDX6, PTGES, CD68, APOA1, MMP12, CDKN2B, ADAM17, ELN, SORT1, SERPINF2, TIMP1, EDN1,
CCL2, S100B, S1PR1, PPARGC1A, TGFB1, CCR5, NOTCH3, ACTA2, TNF, TPSAB1, PROC, STAT3, LRP5, MTHFR, HIF1A, MIR29C, IGFBP3, HOXA4, HMOX1, AGTR1
